# Oligozoospermia MP:0002687

Organism: Mus musculus
Source: Enrichr library MGI Mammalian Phenotype Level 4 2024
Set type: genes associated with a phenotype
Resource: http://www.informatics.jax.org/

Genes (283):
Abca1, Actl7b, Adad1, Adamts2, Adgb, Adgrg2, Adipor2, Agbl5, Ago4, Agpat3, Agtpbp1, Ak7, Akap9, Akt1, Alkbh5, Ap1g1, Apob, Ar, Arhgdia, Arl2bp, Arl4a, Armc2, Armc3, Arsa, Aspm,
Atat1, AU040320, Aurkb, Baz1a, Bcl6, Bcorl1, Bglap, Bmi1, Brdt, Brip1, Brwd1, Bscl2, Btrc, Bub1, Bub1b, Cabcoco1, Cadm1, Camk4, Cbfa2t2, Cbx3, Ccdc62, Ccna1, Ccnd2, Ccne2, Cd59a,
Cdc14a, Cdk4, Cdkn2a, Cdkn2d, Celf3, Cenpb, Cep78, Ces5a, Cetn1, Cfap119, Cfap206, Cfap43, Cfap44, Cfap57, Cfap65, Cfap70, Chd5, Chtf18, Cip2a, Cmtm4, Cnot7, Cpeb1, Creb3l4, Crem, Cry1,
Csf1, Csf1r, Csnk2a2, Cst8, Cstf2t, Cul4a, CYCTP, Cyp19a1, DAZ1, Dcaf17, Dcun1d1, Ddhd1, Dlec1, Dnah10, Dnah2, Dnaja1, Dnhd1, Dpep3, Drc1, Drc7, DYNLT2, Dzip1, E2f6, Egr1, Egr4,
Ehd4, Emc10, Eno4, Epb41l2, Esr1, Etv5, Exo1, Fancb, Fancc, Fancd2, Fanci, Fancl, Fbxo24, Fbxo38, Fbxo7, Fhl5, Fkbp4, Fshb, Fshr, Fyn, Galnt3, Galntl5, Gamt, Gba2, Gja1,
Gk2, Gmcl1, Gnrhr, Golga2, Golga3, Gorasp2, Gsk3a, Gtsf1, H1f7, Hadh, Hbs1l, Herc2, Hip1, Hipk4, Hmga2, Hoatz, Hsf2, Hsf2bp, Hspa4, Hspa4l, Ing2, Inpp5b, Insl6, Iqcg, Jund,
Katnal1, Katnb1, Kcng4, Kcnj6, Kctd13, Kdm2b, Kdm3a, Kit, Knstrn, Kpna6, Lancl1, Lhcgr, Lin28a, Lipe, Lmna, Lrat, Lrguk, Lrrc46, Lztfl1, M1ap, Man2a2, Map3k4, Mcm9, Mdc1, Meig1,
Meikin, Mex3b, Mir202, Mkrn2, Mlh1, Mlx, Mns1, Ndrg3, Ndufa13, Nfe2l2, Nkd1, Npc1, Npepps, Nphp1, Nr2c2, Nr5a1, Nsun2, Nxf2, Odf1, Odf4, Oprm1, Orai1, Osbp2, Pfdn5, Ggt1,
Phf13, Pias2, Pick1, Pik3cb, Plp1, Pms2, Poc1b, Polg, Ppm1d, Ppp1cc, Prdx4, Prnd, Prss21, Ptp4a2, Pum1, Qki, Rabl2, Rad51c, Rapgef6, Rara, Reep6, RHOXF1, Rimklb, Rln1, Rnf138,
Rnf8, Ror2, Rpl39l, Rsph1, Rxrb, Scn8a, Septin12, SGO2, Sh2b1, Sirt1, Six5, Slc25a28, Slc26a4, Slc72a1, Sms, Sox2, Sox3, Spag17, Spag4, Spag9, Spata2, Spata6, Spink2, Strbp, Taf4b,
Taf7l, Tarbp2, Tbpl1, Tent5c, Tex19.1, Tgfb2, THUMPD3-AS1, Tnf, Tssk3, Ttll1, Ttll9, Tulp2, Tusc2, Txnrd3, Ube2b, Ube3a, Ubr2, Usp1, Usp26, Usp42, Vdr, Vhl, Wdr62, Xpo4, Ybx3,
Ythdf2, Zbtb16, Zcchc8, Zfp296, Zfp42, Zfx, Zglp1, Zmym3
